Congenital high-molecular-weight kininogen deficiency ORPHA:483
Homo sapiens, Enrichr library Orphanet Augmented 2021

Set type: genes associated with a disease
Resource: http://www.orphadata.org/

Genes (101):
- A1CF (APOBEC1 complementation factor)
- ABCG5 (ATP binding cassette subfamily G member 5)
- ABCG8 (ATP binding cassette subfamily G member 8)
- ACOT12 (acyl-CoA thioesterase 12)
- ACSM2B (acyl-CoA synthetase medium chain family member 2B)
- AFM (afamin)
- AGXT (alanine--glyoxylate aminotransferase)
- AGXT2 (alanine--glyoxylate aminotransferase 2)
- AHSG (alpha 2-HS glycoprotein)
- AKR1C4 (aldo-keto reductase family 1 member C4)
- AKR1D1 (aldo-keto reductase family 1 member D1)
- ALB (albumin)
- ALDOB (aldolase, fructose-bisphosphate B)
- AMBP (alpha-1-microglobulin/bikunin precursor)
- ANGPTL3 (angiopoietin like 3)
- APCS (amyloid P component, serum)
- APOA2 (apolipoprotein A2)
- APOA5 (apolipoprotein A5)
- APOB (apolipoprotein B)
- APOC3 (apolipoprotein C3)
- APOF (apolipoprotein F)
- APOH (apolipoprotein H)
- BHMT (betaine--homocysteine S-methyltransferase)
- C3P1 (complement 3 precursor pseudogene)
- C8A (complement C8 alpha chain)
- C8B (complement C8 beta chain)
- C9 (complement C9)
- CCND2P1 (cyclin D2 pseudogene 1)
- CFHR1 (complement factor H related 1)
- CFHR2 (complement factor H related 2)
- CFHR5 (complement factor H related 5)
- CPB2 (carboxypeptidase B2)
- CPN1 (carboxypeptidase N subunit 1)
- CRP (C-reactive protein)
- CYP3A4 (cytochrome P450 family 3 subfamily A member 4)
- CYP4A11 (cytochrome P450 family 4 subfamily A member 11)
- CYP8B1 (cytochrome P450 family 8 subfamily B member 1)
- DAO (D-amino acid oxidase)
- DPYS (dihydropyrimidinase)
- ENPP7 (ectonucleotide pyrophosphatase/phosphodiesterase 7)
- F11 (coagulation factor XI)
- F13B (coagulation factor XIII B chain)
- F2 (coagulation factor II, thrombin)
- F9 (coagulation factor IX)
- FABP1 (fatty acid binding protein 1)
- FETUB (fetuin B)
- FGA (fibrinogen alpha chain)
- FGB (fibrinogen beta chain)
- FGG (fibrinogen gamma chain)
- FGL1 (fibrinogen like 1)
- G6PC1 (glucose-6-phosphatase catalytic subunit 1)
- GC (GC vitamin D binding protein)
- HABP2 (hyaluronan binding protein 2)
- HAO1 (hydroxyacid oxidase 1)
- HAO2 (hydroxyacid oxidase 2)
- HNF4A (hepatocyte nuclear factor 4 alpha)
- HP (haptoglobin)
- HPR (haptoglobin-related protein)
- HRG (histidine rich glycoprotein)
- ITIH1 (inter-alpha-trypsin inhibitor heavy chain 1)
- ITIH2 (inter-alpha-trypsin inhibitor heavy chain 2)
- KNG1 (kininogen 1)
- MBL2 (mannose binding lectin 2)
- MTND4P20 (MT-ND4 pseudogene 20)
- NAT8 (N-acetyltransferase 8 (putative))
- NR0B2 (nuclear receptor subfamily 0 group B member 2)
- NR1H4 (nuclear receptor subfamily 1 group H member 4)
- ORM2 (orosomucoid 2)
- OTC (ornithine transcarbamylase)
- PAH (phenylalanine hydroxylase)
- PLA2G12B (phospholipase A2 group XIIB)
- PLG (plasminogen)
- PON1 (paraoxonase 1)
- PRODH2 (proline dehydrogenase 2)
- SAA4 (serum amyloid A4, constitutive)
- SERPINA11 (serpin family A member 11)
- SERPINA4 (serpin family A member 4)
- SERPINA6 (serpin family A member 6)
- SERPINA7 (serpin family A member 7)
- SERPINC1 (serpin family C member 1)
- SLC13A5 (solute carrier family 13 member 5)
- SLC17A1 (solute carrier family 17 member 1)
- SLC17A2 (solute carrier family 17 member 2)
- SLC17A3 (solute carrier family 17 member 3)
- SLC17A4 (solute carrier family 17 member 4)
- SLC22A10 (solute carrier family 22 member 10 (gene/pseudogene))
- SLC22A7 (solute carrier family 22 member 7)
- SLC22A9 (solute carrier family 22 member 9)
- SLC25A47 (solute carrier family 25 member 47)
- SLC2A2 (solute carrier family 2 member 2)
- SLCO1B1 (solute carrier organic anion transporter family member 1B1)
- SMLR1 (small leucine rich protein 1)
- SULT2A1 (sulfotransferase family 2A member 1)
- TAT (tyrosine aminotransferase)
- TM4SF5 (transmembrane 4 L six family member 5)
- UGT1A9 (UDP glucuronosyltransferase family 1 member A9)
- UGT2A3 (UDP glucuronosyltransferase family 2 member A3)
- UGT2B10 (UDP glucuronosyltransferase family 2 member B10)
- UGT2B27P (UDP glucuronosyltransferase family 2 member B27, pseudogene)
- UGT2B4 (UDP glucuronosyltransferase family 2 member B4)
- UROC1 (urocanate hydratase 1)
